Organism: Homo sapiens
Source: Enrichr library DGIdb Drug Targets 2024
Set type: protein targets of a drug or compound
Resource: https://dgidb.org/

Genes (15):
NECTIN4 TUBB3 TUBB4B TUBA3C TUBA1A TUBB1 TUBB TUBB8 TUBA1C TUBB2A TUBB4A TUBA1B TUBA4A TUBB6 TUBB2B

Gene list: ENFORTUMAB VEDOTIN
